striated muscle myosin thick filament
Caenorhabditis elegans, Gene Ontology annotations

Bipolar filaments formed of polymers of a muscle-specific myosin II isoform, found in the middle of sarcomeres in myofibrils.

Identifier: GO:0005863
Parent terms: is a myosin filament; is a myofilament; part of sarcomere
Aspect: cellular component
Evidence codes: HDA high-throughput direct assay; IDA direct assay; IEA electronic annotation; IMP mutant phenotype; IPI physical interaction

Genes annotated directly (10):
- C04F12.8 (Protein-tyrosine-phosphatase): located in, HDA (part of body wall muscle cell) PMID:21611156
- mlc-3 (EF-hand domain-containing protein;Myosin, essential light chain): located in, HDA (part of body wall muscle cell) PMID:21611156
- myo-3 (Myosin-3): located in, IDA PMID:19557190; IDA PMID:22768340; IMP PMID:23283987; IDA PMID:27009202; 2 more
- myo-1 (Myosin-1): located in, IDA PMID:2422655; IEA
- anmt-1 (Nicotinamide N-methyltransferase): located in, HDA (part of body wall muscle cell) PMID:21611156
- myo-2 (Myosin-2): located in, IEA
- myo-5 (MYOsin heavy chain structural genes): located in, IEA
- unc-96 (CRE-UNC-96 protein): located in, IPI with unc-15 PMID:16790495
- unc-54 (Myosin-4): located in, IDA PMID:27009202; IDA PMID:6352051; IEA
- R31.2 (ANK_REP_REGION domain-containing protein;Ubiquitin-like domain-containing protein): located in, HDA (part of body wall muscle cell) PMID:21611156
